positive regulation of transcription by RNA polymerase I
Rattus norvegicus, Gene Ontology annotations

Any process that activates or increases the frequency, rate or extent of transcription mediated by RNA polymerase I.

Identifier: GO:0045943
Synonyms: positive regulation of transcription from Pol I promoter; positive regulation of transcription from RNA polymerase I promoter; up regulation of transcription from RNA polymerase I promoter; up-regulation of transcription from RNA polymerase I promoter; upregulation of transcription from RNA polymerase I promoter
Parent terms: is a regulation of transcription by RNA polymerase I; is a positive regulation of DNA-templated transcription
Regulates: positively regulates transcription by RNA polymerase I
Child terms with annotated genes: positive regulation of transcription of nucleolar large rRNA by RNA polymerase I (11)
Aspect: biological process
Evidence codes: IBA biological aspect of ancestor; IEA electronic annotation; ISO sequence orthology; ISS sequence or structural similarity

Genes annotated directly (12):
- Dhx33 (DEAH-box helicase 33): involved in, IBA; IEA; ISO
- Erbb2 (erb-b2 receptor tyrosine kinase 2): involved in, ISS; ISO
- Heatr1 (HEAT repeat containing 1): involved in, IBA; ISO
- Lyar (Ly1 antibody reactive): involved in, ISO
- Phf8 (PHD finger protein 8): involved in, ISO
- Ppp1r15a (protein phosphatase 1, regulatory subunit 15A): involved in, ISO
- Rasl11a (RAS-like family 11 member A): involved in, ISS; ISO
- Sirt7 (sirtuin 7): involved in, ISS; ISO
- Ubtf (upstream binding transcription factor): involved in, ISS; IBA; ISO
- Ubtfl2 (upstream binding transcription factor like 2): involved in, IBA
- Utp15 (UTP15, small subunit processome component): involved in, IBA; IEA; ISO
- Wdr75 (WD repeat domain 75): involved in, IEA; IBA; ISO

Genes annotated directly: involved in, IEA; ISO (5):
Atf4, Bnc1, Carm1, Eif2ak3, Wdr43

Further genes annotated to more specific terms (10):
Ddx11, Ippk, Mars1, Mtor, Nol11, Nucleolin, Pih1d1, Pwp1, Smarca4, Smarcb1
